GO term: Delta24-sterol reductase activity
Species: Canis lupus familiaris
Database: Gene Ontology annotations
Description: Catalysis of the reaction: NADP+ + 5-alpha-cholest-7-en-3-beta-ol = NADPH + H+ + 5-alpha-cholesta-7,24-dien-3-beta-ol.
Identifier: GO:0050614
Synonyms: D24-sterol reductase activity
Parent terms: is a oxidoreductase activity, acting on the CH-CH group of donors, NAD or NADP as acceptor
Aspect: molecular function
Evidence codes: IEA electronic annotation

Genes annotated directly (1):
- DHCR24 (24-dehydrocholesterol reductase): enables, IEA
